nucleobase-containing compound kinase activity (GO:0019205)
Danio rerio, FishEnrichr library GO Molecular Function 2018

Set type: genes annotated to a Gene Ontology molecular function

Genes (9):
- ak8 (adenylate kinase 8)
- clp1 (cleavage factor polyribonucleotide kinase subunit 1)
- cmpk1 (cytidine/uridine monophosphate kinase 1)
- nme2a (NME/NM23 nucleoside diphosphate kinase 2a)
- nme2b
- nme3 (NME/NM23 nucleoside diphosphate kinase 3)
- nme4 (NME/NM23 nucleoside diphosphate kinase 4)
- pnkp (polynucleotide kinase 3'-phosphatase)
- suclg1 (succinate-CoA ligase GDP/ADP-forming subunit alph)
